Phenotype: palatoquadrate cartilage
Organism: Danio rerio
Source: ZFIN single-gene phenotypes, by affected structure or process
Aspect: zebrafish anatomy
Cartilage that is the dorsal component of the first pharyngeal arch.  It is roughly triangular with slightly concave dorsal edges and convex ventral edges.  The anteroventral corner gives rise the quadrate and articulates with the posterior end of  Meckel's cartilage.  The anterodorsal tip articulates with the lateral edge of the ethmoid plate and the posteroventral edge articulates with the anterodorsal edge of the hyosymplectic.
Identifier: ZFA:0001399
Synonyms: dorsal mandibular cartilage; pterygoquadrate; quadrate cartilage
Parent terms: is a pharyngeal arch cartilage; part of palatoquadrate arch
Child terms with annotated genes: pterygoid process (2)

Genes whose perturbation gives this phenotype (141):
- pitx2 (paired-like homeodomain 2): (hypoplastic) WT + MO4-pitx2 ZDB-PUB-120207-8; (shape) WT + MO4-pitx2 ZDB-PUB-120207-8; (size) pitx2<mw709/mw709> ZDB-PUB-180306-7; 1 more
- vwa1 (von Willebrand factor A domain containing 1): (hypoplastic) TU + CRISPR4-vwa1 ZDB-PUB-230429-51; (hypoplastic) vwa1<pkm101/pkm101> (TU) ZDB-PUB-230429-51; (morphology) WT + MO2-vwa1 ZDB-PUB-210210-6; 1 more
- nkx2-5 (NK2 homeobox 5): (malformed) WT + MO2-nkx2.5 ZDB-PUB-170122-1; (malformed) WT + MO2-nkx2.5 + MO4-tp53 ZDB-PUB-170122-1
- gpc4 (glypican 4): (increased thickness) gpc4<m818/m818> ZDB-PUB-090929-7; (decreased length) gpc4<m818/m818> ZDB-PUB-090929-7
- nomo (nodal modulator): (morphology) nomo<zf3106/zf3106> ZDB-PUB-181213-5; (hypoplastic) nomo<zf3106/zf3106> ZDB-PUB-181213-5
- specc1 (sperm antigen with calponin homology and coiled-coil domains 1): (absent) WT + MO1-specc1 ZDB-PUB-110629-38
- med14 (mediator complex subunit 14): (decreased size) med14<s231/s231> ZDB-PUB-151111-3
- cnbpa (CCHC-type zinc finger, nucleic acid binding protein a): (decreased size) WT + MO2-cnbpa ZDB-PUB-111027-14
- tgfb3 (transforming growth factor, beta 3): (hypoplastic) SING + MO1-tgfb3 + MO2-tgfb3 ZDB-PUB-100427-5; (hypoplastic) SING + MO2-tgfb3 ZDB-PUB-100427-5; (hypoplastic) SING + MO1-tgfb3 ZDB-PUB-100427-5; 1 more
- hdac1 (histone deacetylase 1): (absent) y1Tg + MO1-hdac1 ZDB-PUB-040920-6; (absent) hdac1<hi1618Tg/hi1618Tg> ZDB-PUB-040920-6
- wars1 (tryptophanyl-tRNA synthetase 1): (angle ceratohyal cartilage) NHGRI-1 + CRISPR1-wars1 + CRISPR2-wars1 + CRISPR3-wars1 + CRISPR4-wars1 ZDB-PUB-220712-12
- ocrl (OCRL inositol polyphosphate-5-phosphatase): (decreased length) AB/TL + MO3-ocrl ZDB-PUB-120111-34
- itpr1b (inositol 1,4,5-trisphosphate receptor, type 1b): (bone mineralization decreased process quality) WT + MO4-itpr1b ZDB-PUB-210323-7; (bone mineralization decreased process quality) WT + MO3-itpr1b ZDB-PUB-210323-7
- ece1 (endothelin converting enzyme 1): (hypoplastic) WT + MO1-ece1 + MO4-tp53 ZDB-PUB-170122-1
- vdrb (vitamin D receptor b): (absent) AB + MO2-vdrb + MO4-tp53 ZDB-PUB-190627-2
- sox9a (SRY-box transcription factor 9a): (aplastic) sox9a<tw37/+>; sox9a<hi1134Tg/+> ZDB-PUB-021030-1; (aplastic) sox9a<tw37/tw37> ZDB-PUB-021030-1; (aplastic) sox9a<hi1134Tg/hi1134Tg> ZDB-PUB-021030-1; 5 more
- notch2 (notch receptor 2): (truncated) WT + MO1-notch2 ZDB-PUB-100504-15
- stra6 (signaling receptor and transporter of retinol STRA6): (deformed) AB/TL + MO2-stra6 ZDB-PUB-080309-28
- spns2 (SPNS lysolipid transporter 2, sphingosine-1-phosphate): (decreased length) spns2<ko157/ko157> ZDB-PUB-130904-3; (aplastic) spns2<b1110/b1110> ZDB-PUB-120106-5
- pbx4 (pre-B-cell leukemia transcription factor 4): (fused with hyosymplectic cartilage) pbx4<b557/b557> ZDB-PUB-011109-11; (decreased size) pbx4<b557/b557> ZDB-PUB-011109-11
- cax1 (cation/H+ exchanger protein 1): (decreased size) AB + MO3-cax1 ZDB-PUB-100702-3; (decreased size) AB + MO1-cax1 ZDB-PUB-100702-3
- kdm6a (lysine demethylase 6A): (hypoplastic) WT + MO1-kdm6a ZDB-PUB-130207-17
- brpf1 (bromodomain and PHD finger containing, 1): (shape) brpf1<b943/b943> ZDB-PUB-080515-4; (shape) brpf1<t25114/t25114> ZDB-PUB-080515-4; (shape) WT + MO1-brpf1 ZDB-PUB-080515-4; 1 more
- fscn1a (fascin actin-bundling protein 1a): (absent) fscn1a<zd1011/zd1011> ZDB-PUB-150122-3
- uxs1 (UDP-glucuronate decarboxylase 1): (aplastic) uxs1<w60/w60> ZDB-PUB-100317-28
- eif3ea (eukaryotic translation initiation factor 3, subunit E, a): (malformed) WT + MO1-eif3ea ZDB-PUB-071001-14; (malformed) eif3ea<hi2470Tg/hi2470Tg> ZDB-PUB-071001-14
- hdac4 (histone deacetylase 4): (anterior region decreased size) hdac4<aik3/+> (AB) ZDB-PUB-190116-6; (anterior region decreased size) hdac4<aik3/aik3> (AB) ZDB-PUB-190116-6
- dlx5a (distal-less homeobox 5a): (malformed) dlx5a<ot502/ot502> ZDB-PUB-231002-152
- disp1 (dispatched RND transporter family member 1): (malformed) disp1<tm15a/tm15a> ZDB-PUB-091215-20
- mkxa (mohawk homeobox a): (decreased size) WT + MO1-mkxa + MO4-tp53 ZDB-PUB-091221-25; (decreased size) WT + MO2-mkxa ZDB-PUB-091221-25
- cdkl5 (cyclin dependent kinase like 5): (decreased length) cdkl5<sa21938/sa21938> (AB) ZDB-PUB-220607-24
- kat2a (lysine acetyltransferase 2A): (decreased size) kat2a<co1007/co1007> (AB) ZDB-PUB-181115-3
- dlx1a (distal-less homeobox 1a): (deformed) WT + MO1-dlx1a ZDB-PUB-071227-20; (malformed) dlx1a<ot500/ot500> ZDB-PUB-231002-152
- prdm1a (PR domain containing 1a, with ZNF domain): (decreased length) prdm1a<m805/m805> ZDB-PUB-240309-3
- jag1a (jagged canonical Notch ligand 1a): (decreased size) WT + MO4-jag1a ZDB-PUB-121005-12
- smarca4a (SWI/SNF related BAF chromatin remodeling complex subunit ATPase 4a): (decreased size) smarca4a<s481/s481> ZDB-PUB-151111-3
- s1pr2 (sphingosine-1-phosphate receptor 2): (aplastic) s1pr2<m93/m93> ZDB-PUB-120106-5
- meis1b (Meis homeobox 1 b): (flattened) WT + MO2-meis1b ZDB-PUB-130416-20; (rotated) WT + MO2-meis1b + MO5-meis1b ZDB-PUB-130416-20
- marcksb (myristoylated alanine-rich protein kinase C substrate b): (bent) WT + MO3-marcksb ZDB-PUB-160825-7
- psmb1 (proteasome 20S subunit beta 1): (decreased size) psmb1<hi2939Tg/hi2939Tg>; zf393Tg ZDB-PUB-240823-2; (decreased size) psmb1<hi2939Tg/hi2939Tg> ZDB-PUB-221209-7; (decreased size) psmb1<hi2939Tg/hi2939Tg> ZDB-PUB-240823-2; 1 more
- jag1b (jagged canonical Notch ligand 1b): (decreased size) jag1b<b1105/b1105> ZDB-PUB-221230-3; (morphology) jag1b<b1105/b1105> ZDB-PUB-160409-4; (truncated) jag1b<b1105/b1105> ZDB-PUB-100504-15; 2 more
- tfap2e (transcription factor AP-2 epsilon): (morphology) AB/TL + MO2-tfap2e ZDB-PUB-250109-32; (morphology) AB/TL + MO3-tfap2e ZDB-PUB-250109-32
- cyp26b1 (cytochrome P450 family 26 subfamily B member 1): (aplastic) WT + MO3-cyp26b1 ZDB-PUB-070711-40
- disc1 (DISC1 scaffold protein): (malformed) WT + MO3-disc1 ZDB-PUB-110921-39
- vgll2a (vestigial-like family member 2a): (hypoplastic) WT + MO2-vgll2a ZDB-PUB-110713-55
- fosab (Fos proto-oncogene, AP-1 transcription factor subunit b): (decreased size) WT + CRISPR1-fosab + CRISPR2-fosab ZDB-PUB-230904-62; (decreased size) WT + MO2-fosab ZDB-PUB-230904-62
- foxc1a (forkhead box C1a): (decreased size) foxc1a<el543/el543> ZDB-PUB-180520-1
- ube2ib (ubiquitin-conjugating enzyme E2Ib): (chondrocyte decreased amount) WT + MO1-ube2ib ZDB-PUB-061020-39
- plcb3 (phospholipase C, beta 3 (phosphatidylinositol-specific)): (decreased size) plcb3<th210/th210> (AB) ZDB-PUB-070210-22; (deformed) plcb3<th210/th210> (AB) ZDB-PUB-070210-22; (curved lateral) plcb3<th210/th210> ZDB-PUB-970210-30; 3 more
- fn1a (fibronectin 1a): (decreased length) fn1a<kt259/kt259> ZDB-PUB-130904-3
- crispld2 (cysteine rich secretory protein LCCL domain containing 2): (malformed) WT + MO1-crispld2 ZDB-PUB-120815-13; (malformed) WT + MO2-crispld2 ZDB-PUB-120815-13
- cyp1b1 (cytochrome P450 family 1 subfamily B member 1): (curvature) cyp1b1<ucl3/ucl3> (AB) ZDB-PUB-210703-31
- aldh1a2 (aldehyde dehydrogenase 1 family, member A2): (decreased size) aldh1a2<i26/i26> ZDB-PUB-011002-4
- runx3 (RUNX family transcription factor 3): (aplastic) WT + MO1-runx3 ZDB-PUB-121206-47
- skib (SKI proto-oncogene b): (increased variability of size) WT + MO1-skib ZDB-PUB-121010-38
- ostn (osteocrin): (decreased length) ostn<ncv105/ncv105> ZDB-PUB-161221-8; (chondrocyte decreased area) ostn<ncv105/ncv105> ZDB-PUB-161221-8; (decreased area) ostn<ncv105/ncv105> ZDB-PUB-161221-8
- ccn2a (cellular communication network factor 2a): (absence of anatomical entity) AB + MO4-ccn2a ZDB-PUB-241018-11
- col11a1a (collagen, type XI, alpha 1a): (increased distance Meckel's cartilage) y1Tg + MO1-col11a1a ZDB-PUB-221025-15
- phf21ab (PHD finger protein 21Ab): (deformed) WT + MO1-phf21ab ZDB-PUB-120718-1
- pls3 (plastin 3 (T isoform)): (malformed) zf195Tg + MO2-pls3 ZDB-PUB-131107-1; (spatial pattern) zf195Tg + MO2-pls3 ZDB-PUB-240915-13; (deformed) zf195Tg + MO2-pls3 ZDB-PUB-240915-13; 1 more
- nup62l (nucleoporin 62 like): (absent) nup62l<zf3224/zf3224> (AB) ZDB-PUB-190908-1
- marcksa (myristoylated alanine-rich protein kinase C substrate a): (decreased length) WT + MO3-marcksa ZDB-PUB-160825-7
- edn1 (endothelin 1): (decreased size) edn1<tf216b/tf216b> ZDB-PUB-970210-30; (fused with Meckel's cartilage) edn1<tf216b/tf216b> ZDB-PUB-000824-27; (decreased size) edn1<tf216b/tf216b> ZDB-PUB-060517-6; 2 more
- myf5 (myogenic factor 5): (malformed) twu3Tg + MO1-myf5 ZDB-PUB-130905-15; (malformed) AB + MO1-myf5 ZDB-PUB-130905-15; (malformed) AB + MO3-myf5 + MO4-tp53 ZDB-PUB-130905-15
- src (SRC proto-oncogene, non-receptor tyrosine kinase): (morphology) la2Tg + MO3-src ZDB-PUB-160305-14
- esr2a (estrogen receptor 2a): (bent) WT + MO2-esr2a ZDB-PUB-110110-11
- alx1 (ALX homeobox 1): (absent) WT + MO1-alx1 ZDB-PUB-121019-16
- polr1d (RNA polymerase I and III subunit D): (malformed) polr1d<hi2393Tg/hi2393Tg> ZDB-PUB-180523-8; (decreased size) polr1d<hi2393Tg/hi2393Tg> ZDB-PUB-160725-1
- colec11 (collectin subfamily member 11): (decreased length) WT + MO1-colec11 + MO2-colec11 ZDB-PUB-110131-7
- rerea (arginine-glutamic acid dipeptide (RE) repeats a): (cartilage development disrupted) rerea<tb210/tb210>; ba2Tg ZDB-PUB-141024-1; (quality) rerea<ru622/ru622> ZDB-PUB-060503-2
- creb3l2 (cAMP responsive element binding protein 3 like 2): (decreased length) WT + MO2-creb3l2 ZDB-PUB-110713-27; (malformed) WT + MO2-creb3l2 ZDB-PUB-110713-27; (malformed) creb3l2<m662/m662> (AB) ZDB-PUB-110713-27; 1 more
- fgf10a (fibroblast growth factor 10a): (shape) AB + MO3-fgf10a ZDB-PUB-111027-51
- tbx1 (T-box transcription factor 1): (decreased size) tbx1<tu285/tu285> ZDB-PUB-970210-30; (decreased size) tbx1<tm208/tm208> ZDB-PUB-970210-30
- tmem165 (transmembrane protein 165): (cell decreased amount) WT + MO2-tmem165 ZDB-PUB-150123-8
- mecom (MDS1 and EVI1 complex locus): (decreased size) WT + MO2-mecom ZDB-PUB-121120-12; (hypoplastic) mecom<co1005/co1005> ZDB-PUB-200212-13
- hmgcrb (3-hydroxy-3-methylglutaryl-CoA reductase b): (morphology) hmgcrb<s617/s617> ZDB-PUB-160805-4
- esr1 (estrogen receptor 1): (decreased thickness) esr1<ulg078/ulg078> (AB) ZDB-PUB-240820-6
- fat3a (FAT atypical cadherin 3a): (cartilage development disrupted) ir1040Tg + MO2-fat3a (AB) ZDB-PUB-141024-1; (cartilage development disrupted) ir1040Tg + MO1-fat3a (AB) ZDB-PUB-141024-1
- tasp1 (taspase, threonine aspartase, 1): (decreased size) tasp1<s4006/s4006> (EKW) ZDB-PUB-220506-23
- caspa (caspase a): (decreased thickness) WT + MO1-caspa ZDB-PUB-030117-3; (deformed) WT + MO1-caspa ZDB-PUB-030117-3
- sox32 (SRY-box transcription factor 32): (decreased size) sox32<ta56/ta56>; kca4Tg/+ ZDB-PUB-120106-5; (shape) sox32<ta56/ta56>; kca4Tg/+ ZDB-PUB-120106-5; (decreased size) sox32<ta56/ta56>; el137Tg; kca4Tg/+ ZDB-PUB-120106-5
- gnptab (N-acetylglucosamine-1-phosphate transferase subunits alpha and beta): (chondrocyte decreased amount) y1Tg + MO1-gnptab ZDB-PUB-150926-4; (decreased length) WT + MO2-gnptab ZDB-PUB-091023-51; (increased amount) WT + MO1-gnptab ZDB-PUB-150926-4; 4 more
- faf1 (Fas associated factor 1): (decreased length) WT + MO2-faf1 ZDB-PUB-110214-3; (decreased length) WT + MO1-faf1 ZDB-PUB-110214-3
- dlx2a (distal-less homeobox 2a): (malformed) dlx2a<ot501/ot501> ZDB-PUB-231002-152; (deformed) WT + MO2-dlx2a ZDB-PUB-071227-20
- dcn (decorin): (decreased length) WT + MO2-dcn ZDB-PUB-090217-33
- mmachc (metabolism of cobalamin associated C): (increased distance palatoquadrate cartilage) mmachc<hg13/hg13> ZDB-PUB-230512-41; (chondrocyte disorganized) mmachc<hg13/hg13>; zf678Tg ZDB-PUB-230512-41
- kat2b (lysine acetyltransferase 2B): (decreased size) kat2b<co1008/co1008> (AB) ZDB-PUB-181115-3
- wnt9b (wingless-type MMTV integration site family, member 9B): (decreased amount) AB + MO2-wnt9b ZDB-PUB-151112-9; (decreased length) AB + MO2-wnt9b ZDB-PUB-151112-9; (fused with Meckel's cartilage) AB + MO2-wnt9b ZDB-PUB-151112-9
- egr1 (early growth response 1): (hypoplastic) WT + MO4-egr1 ZDB-PUB-121206-47; (hypoplastic) WT + MO3-egr1 ZDB-PUB-121206-47
- smarcal1 (SWI/SNF related, matrix associated, actin dependent regulator of chromatin, subfamily a-like 1): (decreased size) AB + MO1-smarcal1 ZDB-PUB-100105-21
- rbm24a (RNA binding motif protein 24a): (absent) WT + MO1-rbm24a ZDB-PUB-140830-3
- foxl1 (forkhead box L1): (decreased size) WT + MO1-foxl1 ZDB-PUB-061222-15
- fgfr3 (fibroblast growth factor receptor 3): (chondrocyte hypertrophic) fgfr3<zf3389/zf3389> (AB) ZDB-PUB-200710-20; (chondrocyte hypertrophic) fgfr3<zf3388/zf3388> (AB) ZDB-PUB-200710-20; (endochondral ossification delayed) fgfr3<zf3388/zf3388> (AB) ZDB-PUB-200710-20; 1 more
- pth1a (parathyroid hormone 1a): (chondroblast disorganized) ba2Tg + MO2-pth1a ZDB-PUB-150415-2
- unm_tx224: (decreased length) unm_tx224<tx224/tx224> ZDB-PUB-970210-30
- wdr11 (WD repeat domain 11): (decreased size) AB/TL + MO2-wdr11 ZDB-PUB-171222-2; (decreased size) AB/TL + MO1-wdr11 ZDB-PUB-171222-2
- gpatch3 (G-patch domain containing 3): (dysplastic) TU + MO1-gpatch3 ZDB-PUB-170412-5
- sox9b (SRY-box transcription factor 9b): (decreased size) WT + MO2-sox9b + MO3-sox9b ZDB-PUB-050209-1
- psmc6 (proteasome 26S subunit, ATPase 6): (decreased size) psmc6<hi3593Tg/hi3593Tg> ZDB-PUB-221209-7
- nansa (N-acetylneuraminic acid synthase a): (morphology) WT + MO1-nansa ZDB-PUB-160524-3
- fam50a (family with sequence similarity 50 member A): (deformed) WT + MO1-fam50a ZDB-PUB-200728-5
- foxi1 (forkhead box i1): (hypoplastic) foxi1<hi3747Tg> ZDB-PUB-030425-24
- masp1 (MBL associated serine protease 1): (decreased length) WT + MO1-masp1 + MO2-masp1 ZDB-PUB-110131-7
- tp73 (tumor protein p73): (mislocalised posteriorly) WT + MO1-tp73 ZDB-PUB-050105-1
- gcm2 (GCM transcription factor 2): (malformed) WT + MO5-gcm2 ZDB-PUB-040826-7
- chd7 (chromodomain helicase DNA binding protein 7): (decreased distribution) chd7<iaf17/iaf17> ZDB-PUB-240314-5; (decreased length) chd7<iaf17/iaf17> ZDB-PUB-240314-5
- adamts2a (ADAM metallopeptidase with thrombospondin type 1 motif, 2a): (decreased length) TU + CRISPR1-adamts2a + CRISPR2-adamts2a + CRISPR3-adamts2a + CRISPR4-adamts2a ZDB-PUB-220924-22
- macc1 (MET transcriptional regulator MACC1): (decreased size) WT + MO2-macc1 ZDB-PUB-130416-20; (decreased size) WT + MO1-macc1 ZDB-PUB-130416-20
- b4galt7 (beta-1,4-galactosyltransferase 7): (chondroitin sulfate decreased distribution) AB + MO2-b4galt7 ZDB-PUB-191223-18
- nucleolin (nucleolin multifunctional protein): (increased distribution) ncl<hi2078Tg/hi2078Tg> (AB/TU) ZDB-PUB-220629-7
- ccn6 (cellular communication network factor 6): (shape) WT + MO1-ccn6 ZDB-PUB-070912-4; (shape) AB + MO2-ccn6 ZDB-PUB-070912-4
- polr1c (RNA polymerase I and III subunit C): (decreased size) polr1c<hi1124Tg/hi1124Tg> ZDB-PUB-160725-1; (malformed) polr1c<hi1124Tg/hi1124Tg> ZDB-PUB-180523-8
- mynn (myoneurin): (absent) mynn<ioz054Gt/ioz054Gt>; y1Tg ZDB-PUB-220622-19; (absence of anatomical entity) mynn<ioz054Gt/ioz054Gt> ZDB-PUB-220622-19
- fgfrl1a (fibroblast growth factor receptor like 1a): (shape) WT + MO1-fgfrl1a ZDB-PUB-061020-7
- irx7 (iroquois homeobox 7): (absent) irx7<el540/el540> ZDB-PUB-210803-8
- dcaf7 (ddb1 and cul4 associated factor 7): (aplastic/hypoplastic) WT + MO1-dcaf7 ZDB-PUB-130201-25; (aplastic) dcaf7<hi3812Tg/hi3812Tg> + MO1-dcaf7 ZDB-PUB-060616-39; (decreased size) WT + MO1-dcaf7 ZDB-PUB-060616-39; 2 more
- nkx2-3 (NK2 homeobox 3): (morphology) y1Tg + MO2-nkx2.3 (TU) ZDB-PUB-231201-6
- nkx3-2 (NK3 homeobox 2): (increased thickness) nkx3-2<uu2803/uu2803>; ba2Tg (AB) ZDB-PUB-210820-6; (increased intensity) nkx3-2<uu2803/uu2803>; ba2Tg (AB) ZDB-PUB-210820-6; (malformed) WT + MO1-nkx3-2 ZDB-PUB-040510-4; 4 more
- scxa (scleraxis bHLH transcription factor a): (ligament decreased amount) scxa<kg170/kg170> (AB) ZDB-PUB-190518-9
- nup107 (nucleoporin 107): (absent) nup107<tsu068Gt/tsu068Gt> (AB) ZDB-PUB-120927-15
- prdm16 (PR domain containing 16): (hypoplastic) prdm16<co1006/co1006> ZDB-PUB-200212-13; (decreased size) WT + MO2-prdm16 ZDB-PUB-121120-12
- smc5 (structural maintenance of chromosomes 5): (decreased length) smc5<rj51/rj51> ZDB-PUB-230112-1
- tfap2a (transcription factor AP-2 alpha): (mislocalised) tfap2a<ts213/ts213> ZDB-PUB-970210-29; (disorganized) WT + MO2-tfap2a ZDB-PUB-090819-12
- acvr2aa (activin A receptor type 2Aa): (structure) WT + MO1-acvr2aa ZDB-PUB-050701-3; (fused with hyosymplectic cartilage) WT + MO1-acvr2aa ZDB-PUB-050701-3
- cygb1 (cytoglobin 1): (increased angle to palatoquadrate cartilage) cygb1<sud20/sud20> (RW) ZDB-PUB-201229-21
- ltv1 (LTV1 ribosome biogenesis factor): (curled) ltv1<swu54/swu54> (TU) ZDB-PUB-211026-10
- ip6k2a (inositol hexakisphosphate kinase 2a): (decreased length) WT + MO3-ip6k2a ZDB-PUB-101101-11
- pmm2 (phosphomannomutase 2): (decreased length) WT + MO2-pmm2 ZDB-PUB-120909-7; (shape) WT + MO2-pmm2 ZDB-PUB-120909-7
- wnt16 (wingless-type MMTV integration site family, member 16): (joint morphology) hu5910Tg + CRISPR1-wnt16 + CRISPR2-wnt16 ZDB-PUB-170708-7; (joint morphology) hu5910Tg + MO1-wnt16 ZDB-PUB-170708-7
- clcn7 (Cl-/H+ antiporter 7): (decreased length) AB + MO1-clcn7 ZDB-PUB-190315-5; (increased variability of size) AB + MO1-clcn7 ZDB-PUB-190315-5
- tshz2 (teashirt zinc finger homeobox 2): (malformed) WT + MO1-tshz2 ZDB-PUB-130416-20; (malformed) WT + MO2-tshz2 ZDB-PUB-130416-20
- apa: (increased thickness) apa<m364/m364> (AB) ZDB-PUB-970210-31; (decreased size) apa<m364/m364> (AB) ZDB-PUB-970210-31
- unc45b (unc-45 myosin chaperone B): (shortened) unc45b<sb60/sb60> ZDB-PUB-121130-10; (mislocalised) AB + MO1-unc45b ZDB-PUB-061229-29; (decreased length) AB + MO1-unc45b ZDB-PUB-061229-29
- nolc1 (nucleolar and coiled-body phosphoprotein 1): (decreased size) WT + MO1-nolc1 + MO2-nolc1 ZDB-PUB-120202-16; (decreased length) WT + MO3-nolc1 ZDB-PUB-190309-6
- furina (furin, paired basic amino acid cleaving enzyme a): (increased length) furina<td204e/td204e> ZDB-PUB-101122-3
- dmrt2b (doublesex and mab-3 related transcription factor 2b): (decreased amount) y1Tg + MO3-dmrt2b ZDB-PUB-181021-1; (decreased amount) dmrt2b<ioz21/ioz21> (TU) ZDB-PUB-181021-1; (morphology) TU + MO3-dmrt2b ZDB-PUB-181021-1; 1 more
- ids (iduronate 2-sulfatase): (decreased size) AB + MO1-ids ZDB-PUB-201025-1
- gon4lb (gon-4 like b): (increased angle to ceratohyal cartilage) gon4lb<wa74/wa74> (RW) ZDB-PUB-241106-8; (increased angle to Meckel's cartilage) gon4lb<wa74/wa74> (RW) ZDB-PUB-241106-8; (increased angle to ceratohyal cartilage) RW + MO1-gon4lb ZDB-PUB-241106-8; 1 more
- dchs2 (dachsous cadherin-related 2): (cartilage development disrupted) ir1040Tg + MO1-dchs2 (AB) ZDB-PUB-141024-1; (cartilage development disrupted) ir1040Tg + MO2-dchs2 (AB) ZDB-PUB-141024-1
- h3-3a (H3.3 histone A): (absent) h3f3a<db1092/db1092> ZDB-PUB-121012-9
- dlx6a (distal-less homeobox 6a): (malformed) dlx6a<ot503/ot503> ZDB-PUB-231002-152
